EDC4 (Homo sapiens): relations recorded in MSigDB transcription factor motif sets

EDC4 has its expression controlled by ALX1; ATP12A; CBFA2T2; CBFA2T3; ELK1; FOXO4; GABPA; GABPB1; GABPB2; HNF1A; IL10; IRF1; LHX3; MYB; MYOD1; MYOG; NHLH1; NR1H4; PRRX2; REPIN1; RFX1; RUNX1; RUNX2; TGIF1; TP53.
EDC4 has its expression controlled by TRAF4; VSX1; ZEB1.